RAB11B-AS1 (RAB11B antisense RNA 1)
Homo sapiens, LncTarD

Negatively regulated targets (1):
- RAB11B (RAB11B, member RAS oncogene family): Osteosarcoma, interact with mRNA, cancer progression(+); PMID 29928484
